Organism: Homo sapiens
Source: DSigDB
Evidence: approved drug, PubChem bioassay activity

Targets (11):
- NFE2L2 (NFE2 like bZIP transcription factor 2): Potency 6.859 uM; Ratio Potency (uM) 26.6011 uM; Potency 26.6011 uM; Ratio Potency (uM) 36.4132 uM
- ESR1 (estrogen receptor 1): Potency 27.306 uM; ER Potency (uM) 53.4472 uM
- CYP1A2 (cytochrome P450 family 1 subfamily A member 2)
- CYP3A4 (cytochrome P450 family 3 subfamily A member 4)
- CYP2D6 (cytochrome P450 family 2 subfamily D member 6 (gene/pseudogene))
- CYP2C9 (cytochrome P450 family 2 subfamily C member 9)
- DRD3 (dopamine receptor D3)
- CYP19A1 (cytochrome P450 family 19 subfamily A member 1): Potency 27.306 uM
- CYP2C19 (cytochrome P450 family 2 subfamily C member 19): Potency 0.1259 uM; Potency 0.2512 uM; Potency 7.9433 uM
- TDP1 (tyrosyl-DNA phosphodiesterase 1): Potency 4.6109 uM; Potency 9.2 uM; Potency 10.3225 uM; Potency 11.8856 uM
- AR (androgen receptor): IC50 0.009 uM; Potency 1.2301 uM; Potency 3.4376 uM; Ratio Potency (uM) 3.46671 uM

Compound: nilutamide
